Relations of Homo sapiens PTGFRN in curated interaction databases, through Pathway Commons

PTGFRN interacts with A4GALT (BioGRID) [PMID 26186194]; ACE2 (BioGRID) [PMID 36584595, 37499664]; ADAM10 (IntAct) [PMID 23091066, 26686862]; ATP1B4 (BioGRID) [PMID 26186194]; BTNL2 (BioGRID) [PMID 33961781]; BTNL8 (IntAct/BioGRID) [PMID 26186194, 28514442]; CD151 (IntAct/BioGRID/HPRD) [PMID 11278880, 23091066]; CD160 (BioGRID) [PMID 33961781]; CD63 (BioGRID/HPRD) [PMID 11278880]; CD81 (IntAct/BioGRID/HPRD) [PMID 11087758, 11278880, 19587294, 23091066, 30024968, 32900848 and 1 more]; CD82 (BioGRID/HPRD) [PMID 11278880]; CD9 (IntAct/BioGRID/HPRD) [PMID 11087758, 11278880, 23091066, 23289620, 26686862, 30833792 and 1 more]; CLEC12B (BioGRID) [PMID 33961781]; CLEC4A (BioGRID) [PMID 33961781]; DNAJB6 (BioGRID) [PMID 33961781]; FBXO2 (BioGRID) [PMID 33961781]; FBXO6 (BioGRID) [PMID 22268729, 26186194]; FUT8 (BioGRID) [PMID 33961781]; HFE (BioGRID) [PMID 33961781]; HNRNPH1 (BioGRID) [PMID 26760575]; IGDCC4 (BioGRID) [PMID 33961781]; LGALS1 (BioGRID) [PMID 33961781]; LGALS3 (IntAct/BioGRID) [PMID 26186194, 28514442, 33961781]; LGALS8 (IntAct/BioGRID) [PMID 26186194, 28514442, 33961781]; LGALS9 (IntAct/BioGRID) [PMID 26186194, 28514442, 33961781].
PTGFRN interacts with LMBR1L (BioGRID) [PMID 31073040]; LY86 (BioGRID) [PMID 33961781]; OPTN (BioGRID) [PMID 33961781]; RMND1 (BioGRID) [PMID 33961781]; RNF4 (BioGRID) [PMID 29180619]; RPL6 (BioGRID) [PMID 22939629]; SCGB1D1 (IntAct/BioGRID) [PMID 28514442, 33961781]; SDF2L1 (BioGRID) [PMID 33961781]; SFTPC (BioGRID) [PMID 33961781]; SIAE (BioGRID) [PMID 26186194]; SKP1 (BioGRID) [PMID 33961781]; SLC25A17 (BioGRID) [PMID 35271311]; SLC9A1 (BioGRID) [PMID 33961781]; SMAD4 (BioGRID) [PMID 31932471]; SPSB4 (BioGRID) [PMID 33961781]; ST8SIA4 (IntAct/BioGRID) [PMID 28514442]; TGOLN2 (BioGRID) [PMID 35696571]; TMEM106A (BioGRID) [PMID 33961781]; TMPRSS13 (BioGRID) [PMID 33961781]; TMPRSS4 (BioGRID) [PMID 34709727]; TNFRSF10C (BioGRID) [PMID 33961781]; TRIM67 (BioGRID) [PMID 36215168]; TSPAN14 (IntAct) [PMID 26686862]; TSPAN15 (IntAct) [PMID 26686862]; TSPAN2 (IntAct/BioGRID) [PMID 28514442, 33961781].
PTGFRN interacts with TSPAN5 (IntAct) [PMID 26686862]; VIRMA (BioGRID) [PMID 29507755].